# traversing start control point of mitotic cell cycle

Organism: Homo sapiens
Source: miEAA, miRPathDB GO Biological process mature

microRNAs (1):
hsa-miR-26a-5p
